Organism: Homo sapiens
Source: Harmonizome dataset HuBMAP ASCT+B Annotations
Set type: cell type
Association: gene-cell type associations from curated genetic association studies
Measurement: association by various assays and literature curation

Genes (10):
- CKLF (chemokine like factor)
- CST7 (cystatin F)
- IL10 (interleukin 10)
- GZMA (granzyme A)
- PRDM1 (PR/SET domain 1)
- GZMK (granzyme K)
- DUSP4 (dual specificity phosphatase 4)
- RGS1 (regulator of G protein signaling 1)
- ARID5B (AT-rich interaction domain 5B)
- RNF19A (ring finger protein 19A, RBR E3 ubiquitin protein ligase)

Gene set: Thoracic thymus_CT1_cytotoxic CD4 T cell
Link: http://purl.obolibrary.org/obo/CL_0000934
